Organism: Danio rerio
Source: FishEnrichr library KEGG 2019
Set type: genes taking part in a curated pathway

Genes (61):
- b3galt6 (beta-1,3-galactosyltransferase 6)
- b3gat3 (beta-1,3-glucuronyltransferase 3 (glucuronosyltransferase I))
- b3gnt2b (UDP-GlcNAc:betaGal beta-1,3-N-acetylglucosaminyltransferase 2b)
- b3gnt7 (UDP-GlcNAc:betaGal beta-1,3-N-acetylglucosaminyltransferase 7)
- b4galt1 (beta-1,4-galactosyltransferase 1)
- b4galt1l (DP-Gal:betaGlcNAc beta 1,4- galactosyltransferase, polypeptide 1, like)
- b4galt2 (beta-1,4-galactosyltransferase 2)
- b4galt3 (beta-1,4-galactosyltransferase 3)
- b4galt4 (beta-1,4-galactosyltransferase 4)
- b4galt7 (beta-1,4-galactosyltransferase 7)
- chpf2 (chondroitin polymerizing factor 2)
- chpfa (chondroitin polymerizing factor a)
- chst1 (carbohydrate sulfotransferase 1)
- chst11 (carbohydrate sulfotransferase 11)
- chst12a (carbohydrate sulfotransferase 12a)
- chst14 (carbohydrate sulfotransferase 14)
- chst15a (carbohydrate sulfotransferase 15a)
- chst2a (carbohydrate sulfotransferase 2a)
- chst2b (carbohydrate sulfotransferase 2b)
- chst3a (carbohydrate sulfotransferase 3a)
- chst3b (carbohydrate sulfotransferase 3b)
- chst6 (carbohydrate sulfotransferase 6)
- chst7 (carbohydrate sulfotransferase 7)
- chsy1 (chondroitin sulfate synthase 1)
- chsy3 (chondroitin sulfate synthase 3)
- csgalnact1a (chondroitin sulfate N-acetylgalactosaminyltransferase 1a)
- csgalnact2 (chondroitin sulfate N-acetylgalactosaminyltransferase 2)
- dse (dermatan sulfate epimerase)
- ext1a (exostosin glycosyltransferase 1a)
- ext1b (exostosin glycosyltransferase 1b)
- ext1c (exostoses (multiple) 1c)
- ext2 (exostosin glycosyltransferase 2)
- extl2 (exostosin like glycosyltransferase 2)
- extl3 (exostosin like glycosyltransferase 3)
- fut8a (fucosyltransferase 8a (alpha (1,6) fucosyltransferase))
- glcea (glucuronic acid epimerase a)
- glceb (glucuronic acid epimerase b)
- hs2st1a (heparan sulfate 2-O-sulfotransferase 1a)
- hs2st1b (heparan sulfate 2-O-sulfotransferase 1b)
- hs3st1 (heparan sulfate-glucosamine 3-sulfotransferase 1)
- hs3st1l1 (heparan sulfate (glucosamine) 3-O-sulfotransferase 1-like1)
- hs3st2 (heparan sulfate-glucosamine 3-sulfotransferase 2)
- hs3st3b1b (heparan sulfate-glucosamine 3-sulfotransferase 3B1b)
- hs6st1a (heparan sulfate 6-O-sulfotransferase 1a)
- hs6st1b (heparan sulfate 6-O-sulfotransferase 1b)
- hs6st2 (heparan sulfate 6-O-sulfotransferase 2)
- hs6st3a (heparan sulfate 6-O-sulfotransferase 3a)
- hs6st3b (heparan sulfate 6-O-sulfotransferase 3b)
- ndst1a (N-deacetylase/N-sulfotransferase (heparan glucosaminyl) 1a)
- ndst1b (N-deacetylase/N-sulfotransferase (heparan glucosaminyl) 1b)
- ndst2a (N-deacetylase/N-sulfotransferase (heparan glucosaminyl) 2a)
- ndst2b (N-deacetylase/N-sulfotransferase (heparan glucosaminyl) 2b)
- ndst3 (N-deacetylase/N-sulfotransferase (heparan glucosaminyl) 3)
- si:ch211-216b21.2 (si:ch211-216b21.2)
- si:dkey-199f5.8 (si:dkey-199f5.8)
- slc41a3 (solute carrier family 41 member 3)
- st3gal2 (ST3 beta-galactoside alpha-2,3-sialyltransferase 2)
- st3gal3b (ST3 beta-galactoside alpha-2,3-sialyltransferase 3b)
- usta (uronyl 2-sulfotransferase a)
- xylt1 (xylosyltransferase I)
- xylt2 (xylosyltransferase II)

Gene set: Glycosaminoglycan biosynthesis
